Organism: Rattus norvegicus
Source: SMPDB, Enrichment Map gene sets
Note: members projected from human orthologs

Genes (11):
- Aldob (aldolase, fructose-bisphosphate B)
- Rpe (ribulose-5-phosphate-3-epimerase)
- Rpia (ribose 5-phosphate isomerase A)
- Pfkm (phosphofructokinase, muscle)
- Prpsap1 (phosphoribosyl pyrophosphate synthetase-associated protein 1)
- Taldo1 (transaldolase 1)
- Gpi (glucose-6-phosphate isomerase)
- Fbp2 (fructose-bisphosphatase 2)
- H6pd (hexose-6-phosphate dehydrogenase (glucose 1-dehydrogenase))
- Tktl1 (transketolase-like 1)
- Rbks (ribokinase)

Pathway: Transaldolase Deficiency
Identifier: SMP0120585
